Organism: Candida albicans SC5314
Source: Gene Ontology annotations
Aspect: biological process
Evidence codes: IBA biological aspect of ancestor

Genes annotated directly (3):
- CDC39 (CCR4-NOT core subunit): involved in, IBA
- POP2 (CCR4-NOT core DEDD family RNase subunit): involved in, IBA
- PUF3 (mRNA-binding protein): involved in, IBA

Further genes annotated to more specific terms (14):
- CAALFM_C701190WA (5'-(N(7)-methyl 5'-triphosphoguanosine)-(mRNA) diphosphatase)
- CAALFM_C102850WA (uncharacterized protein)
- CAALFM_C404870CA (uncharacterized protein)
- CAALFM_C105420WA (uncharacterized protein)
- DCP2 (decapping enzyme complex catalytic subunit)
- CAALFM_CR08930CA (uncharacterized protein)
- CAALFM_C103370WA (polyadenylate-binding protein)
- NOT5 (CCR4-NOT core subunit)
- CAALFM_C703840WA (CCR4-NOT core subunit)
- CAALFM_C109070WA (poly(A)-specific ribonuclease)
- PAN3 (Pan3p)
- CCR4 (CCR4-NOT core exoribonuclease subunit)
- NOT3 (CCR4-NOT core subunit)
- CAALFM_C100330CA (CCR4-NOT core subunit)

GO term: nuclear-transcribed mRNA catabolic process, deadenylation-dependent decay
A major pathway of degradation of nuclear-transcribed mRNAs that proceeds through a series of ordered steps that includes poly(A) tail shortening and that can regulate mRNA stability.
Identifier: GO:0000288
Synonyms: deadenylation-dependent mRNA decay; mRNA breakdown, deadenylation-dependent decay; mRNA catabolic process, deadenylation-dependent; mRNA catabolic process, deadenylylation-dependent; mRNA catabolism, deadenylation-dependent; mRNA catabolism, deadenylylation-dependent
Parent terms: is a nuclear-transcribed mRNA catabolic process; is a mRNA destabilization
Child terms with annotated genes: nuclear-transcribed mRNA poly(A) tail shortening (10); deadenylation-dependent decapping of nuclear-transcribed mRNA (5)
